Set: MP:0001261 obese
Species: Mus musculus
Database: Enrichr library MGI Mammalian Phenotype 2017
Set type: genes associated with a phenotype

Genes (64):
Lepr, Gpr12, Ppp2r5c, Rb1, Pomc, Il6, Fen1, Acan, Mc3r, Thra, Hoxc10, Esr1, Terf2ip, Zeb1, Bbs10, Hdc, Brd2, Pyy, Cpe, Sim1, Crtc1, Bdnf, Brs3, Ghr, Tlr5,
Ceacam1, Ldlr, Ttc8, Stat5b, Cspg4, Selenom, Neil1, Mc4r, Cyp19a1, Mecp2, Alms1, Fshr, Ctf1, Bbs7, Kdm3a, Lep, Cep19, Npy5r, Mkks, Nhlh2, Ncoa1, C1qtnf9, Lztfl1, Irs2, Crh,
Npy1r, Wdtc1, Magel2, Ptpn13, Amfr, a, Bbs1, Pcsk1, Bbs4, Rai1, Gnas, Gnrh1, B3gnt5, Ghrhr
